Structure: 4th ventricle ependyma
Species: Mus musculus
Database: Alliance of Genome Resources curated wild-type expression
Identifier: EMAPA:35355
Parent terms: is a ventricle ependyma; part of 4th ventricle
Aspect: anatomical structure

Genes expressed here (15):
- Atxn3 (ataxin 3): (TS28, immunohistochemistry) PMID:15233999
- Ctnnd2 (catenin delta 2): (TS26, RNA in situ) PMID:10753311
- Efna5 (ephrin A5): (TS24, immunohistochemistry) PMID:20738842; (TS22, immunohistochemistry) PMID:20738842; 1 more
- Fgfr4 (fibroblast growth factor receptor 4): (TS20, immunohistochemistry) PMID:12644244
- Fjx1 (four jointed box 1): (TS27, RNA in situ) PMID:10072791
- Foxj1 (forkhead box J1): (TS21, RNA in situ) PMID:9096351
- Gas1 (growth arrest specific 1): (TS27, RNA in situ) PMID:11231094
- Lrrk2 (leucine-rich repeat kinase 2): (TS22, RNA in situ) PMID:20403420; (TS24, RNA in situ) PMID:20403420
- Msi2 (musashi RNA-binding protein 2): (TS22, immunohistochemistry) PMID:11588182
- Rara (retinoic acid receptor, alpha): (TS28, immunohistochemistry) PMID:8174226
- Rarb (retinoic acid receptor, beta): (TS28, immunohistochemistry) PMID:8174226
- Rarg (retinoic acid receptor, gamma): (TS28, immunohistochemistry) PMID:8174226
- Shroom2 (shroom family member 2): (TS28, immunohistochemistry) PMID:17666436
- Trim71 (tripartite motif-containing 71): (TS28, knock-in reporter) PMID:25883935
- Yap1 (yes-associated protein 1): (TS27, immunohistochemistry) PMID:31586559
